microRNA set: mir-1260b
Species: Homo sapiens
Database: miEAA, miRBase Family precursor

microRNAs (1):
hsa-mir-1260b
